Organism: Homo sapiens
Source: miEAA, HMDD precursor

microRNAs (2):
hsa-mir-15a, hsa-mir-29a

microRNA set: Heart Valve Disease
